RAX (retina and anterior neural fold homeobox)
Homo sapiens, ChEA3 tissue library, liver

Content: genes co-expressed with the factor in samples of this tissue

Co-expressed genes (300):
ADAMTS18, LBX1, APLN, MMRN1, AKAP12, BHLHE23, HOXA10, LAMA4, OLIG2, HOXA11, CCDC140, FEZF1, CRIM1, UNCX, R3HDM2P1, HOXA9, TXNDC5, ADGRG6, TINAGL1, DCHS1, RPS20P31, SNAPC1, EPAS1, PAX3, GLCE,
EPB41L3, HSPD1P16, SLC32A1, PLOD2, ACVRL1, HOXD8, DNAH11, EGFL7, VWF, MMRN2, HOXD11, EDN1, NEUROG2, CAV1, CH17-296N19.1, MYCT1, EPHA8, CNTNAP3, LOX, HOXD3, PCDH10, HOXA6, INSM1, NKX6-1, PECAM1,
EFEMP1, RBM17P3, RP11-460B17.1, HOXA5, CRYBG3, RP11-331F4.4, KSR2, FLT1, KLHL4, SERPINE1, RP11-298A10.2, KBTBD11-OT1, PNMA2, RGS5, TRPC4, IRX4, SLC7A11, EMCN, DNAH8, EBF2, PTX3, CDH5, EHD4, ECSCR, GALNT1,
ELAPOR2, KCNAB1, CYP26C1, RP11-460N11.2, BMP6, CCNY, VEGFC, SASH1, TMEM158, PLXNA2, GATA2, RP11-561N12.8, HOXA7, CNTNAP3B, MYOF, RP11-216N14.10, RPEP1, SNRK, PROCR, MCAM, RP11-57K17.1, SPOCK1, ZNF355P, PLXNA4, CAVIN1,
RAB8B, SPACDR, CALCRL, SHE, TUBB6, FGD5, MESTP3, RIC1, BMAL2, FLNB, SLFN11, ABCA3, SMURF2, TIE1, SERPINB2, RELL1, OR2BH1P, BMX, AFAP1, HOXB4, FAM43A, CD59, HTR1B, HYI, ARHGEF28,
WSCD1, MECOM, FAM107A, MYO5A, CD9, ULBP1, PREX2, MYH9, ARHGAP24, THBS1, PFKP, SERPINB9, VWFP1, SLC9C2, AC092664.1, HOXD10, BCAR1, HCRTR1, MEST, WDFY1, CEP170, TEK, IGKV1OR-2, HOXD13, ZDHHC13,
LRRC8C, TAS2R42, HHIP, TLR4, TBC1D12, GALNT15, SLC2A3P2, CTNNAL1, CTD-2132H18.3, POFUT4, CDCP1, ARSJ, SNX25, MEGF6, ECE1, CT476828.11, CT476828.22, NUDCD1, PLLP, HSPA12B, SLC6A6, FRMPD4, SOX7, RP11-301G23.1, CDC50A,
RP1-99E18.2, DDX55P1, ERAP2, NKX3-2, AP005901.1, NLGN1, RP11-382A20.3, SHROOM4, BCR, RPS12P26, LATS2, EEF1A1, POGLUT3, ARHGAP31, RAI14, COL13A1, LOXL2, BTBD10, EN2, MGARP, LRCH2, BNIP3P4, TMPOP1, PTTG1IP, WFDC13,
CLEC14A, CTC-320C6.1, SRGN, RP5-979D14.1, FHL2, RP11-179D22.1, SHISA8, PPM1F, DESI2, FKBP14, AC079112.1, CDCA4P1, CD93, GRIK5, ATL3, KIAA1549L, RP11-1H8.4, AC016561.1, CEP55, MFNG, MTMR12, POU4F1, NXN, ADAM9, RASIP1,
GALNT8, PTPN14, AC114760.1, DLG1, KIF5B, CYP51A1P3, PTPRB, MARCHF3, IGF2BP3, PHB1P15, ALKBH5, CCDC190, TRIO, DHH, CYCSP40, CTD-2017D15.1, MICB, FBLIM1, ERG, DUSP6, METRNL, TNFRSF10D, PRELID3BP10, KCNMB2, ESM1,
HMX2, ARHGEF10, ERCC6L2, ZDHHC21, ITPR2, AKT3, RP11-101E3.5, TNPO1, FEZ2, IQCJ-SCHIP1, HMX1, RP11-390P2.2, MYEF2, CLDN11, MOV10L1, ICAM2, CTD-2375G15.1, ANKRD50, CEP85L, RRM2B, CNTNAP3P2, YES1, IGKV1OR-3, GPR161, SWAP70,
ACER3, ADGRL4, PTGFRN, POLH, DDHD2, BCAT1, SLK, SLFN12, NFE2L3, PRB1, RP11-295P22.2, NGLY1, APCDD1L, PITRM1, SYNJ2, DIAPH3, NPTX1, HOXD4, HSPG2, EOGT, FGFR1OP2, HSPA8, P3H3, CDK17, EIF2S3B
